hereditary sensory and autonomic neuropathy type 1A
Caenorhabditis elegans, Alliance of Genome Resources disease annotations

A hereditary sensory and autonomic neuropathy type 1 characterized by onset of sensorimotor axonal neuropathy in the first or second decades of life that has material basis in heterozygous mutation in the SPTLC1 gene on chromosome 9q22.

Identifier: DOID:0070152
Synonyms: hereditary sensory and autonomic neuropathy, type IA; hereditary sensory and autonomic neuropathy type IA, severe; hereditary sensory and autonomic neuropathy type I, severe; hereditary sensory neuropathy type 1A; hereditary sensory neuropathy type IA; hereditary sensory radicular neuropathy, autosomal dominant, type 1A
Parent terms: is a hereditary sensory and autonomic neuropathy type 1
Evidence codes: IEA electronic annotation

Associated genes (1):
- sptl-1 (Serine palmitoyltransferase 1): implicated via orthology, IEA based on LCB1 (Sce), SPTLC1 (Hsa), Spt-I (Dme)
